Relations of Homo sapiens DACT3 in curated interaction databases, through Pathway Commons

DACT3 interacts with CBY1 (IntAct/BioGRID) [PMID 27173435]; DDX39A (BioGRID) [PMID 32393512]; DUSP3 (BioGRID) [PMID 33961781]; GALE (BioGRID) [PMID 33961781]; GIGYF1 (IntAct/BioGRID) [PMID 27173435]; IFT22 (BioGRID) [PMID 33961781]; KCTD3 (IntAct/BioGRID) [PMID 27173435]; KIF13B (IntAct/BioGRID) [PMID 27173435]; KSR1 (IntAct/BioGRID) [PMID 27173435]; PKD2 (BioGRID) [PMID 33961781]; RIGI (BioGRID) [PMID 32513696]; SESTD1 (IntAct/BioGRID) [PMID 32296183, 33961781]; SLC38A2 (BioGRID) [PMID 33961781]; TKFC (BioGRID) [PMID 33961781]; TRAT1 (BioGRID) [PMID 33961781]; ZBTB21 (IntAct/BioGRID) [PMID 27173435].